GO term: mitochondrial depolarization
Species: Sus scrofa
Database: Gene Ontology annotations
Description: The process in which the potential difference across the mitochondrial membrane is reduced from its steady state level.
Identifier: GO:0051882
Synonyms: mitochondria depolarization; mitochondrial depolarisation; mitochondrial membrane depolarization; mitochondrion depolarization
Parent terms: is a regulation of mitochondrial membrane potential; is a membrane depolarization
Aspect: biological process
Evidence codes: IEA electronic annotation

Genes annotated directly (1):
- ATP5IF1 (ATP synthase inhibitory factor subunit 1): involved in, IEA
